Organism: Homo sapiens
Source: miEAA, miRWalk GO mature

microRNAs (17):
hsa-miR-93-5p, hsa-miR-215-5p, hsa-miR-24-3p, hsa-miR-130b-3p, hsa-miR-124-3p, hsa-miR-15a-5p, hsa-miR-192-5p, hsa-miR-335-5p, hsa-miR-22-3p, hsa-miR-100-5p, hsa-miR-92a-3p, hsa-miR-125a-5p, hsa-miR-205-5p, hsa-miR-1-3p, hsa-miR-15b-5p, hsa-miR-125b-5p, hsa-miR-150-5p

microRNA set: GO0014037 schwann cell differentiation
